regulation of establishment of planar polarity involved in neural tube closure
Homo sapiens, Harmonizome dataset GO Biological Process Annotations

Any process that modulates the rate, frequency, or extent of the establishment of planar polarity involved in neural tube closure, the coordinated organization of groups of cells in the plane of an epithelium that contributes to the closure of the neural tube. (Gene Ontology, GO_0090178)

Link: http://amigo.geneontology.org/amigo/term/GO:0090178
Set type: biological process
Association: gene-biological process associations from curated gene annotations
Measurement: association by literature curation

Genes (14):
- CELSR1 (cadherin EGF LAG seven-pass G-type receptor 1)
- DVL1 (dishevelled segment polarity protein 1)
- DVL2 (dishevelled segment polarity protein 2)
- DVL3 (dishevelled segment polarity protein 3)
- FZD1 (frizzled class receptor 1)
- FZD2 (frizzled class receptor 2)
- GRHL3 (grainyhead like transcription factor 3)
- PTK7 (protein tyrosine kinase 7 (inactive))
- SEC24B (SEC24 homolog B, COPII component)
- SFRP1 (secreted frizzled related protein 1)
- SFRP2 (secreted frizzled related protein 2)
- SFRP5 (secreted frizzled related protein 5)
- VANGL2 (VANGL planar cell polarity protein 2)
- WNT5A (Wnt family member 5A)
